Gene set: D423MG
Species: Homo sapiens
Database: Harmonizome dataset DepMap CRISPR Gene Dependency
Description: Glioblastoma cell line (Cancer Dependency Map)
Link: https://depmap.org/portal/cell_line/ACH-002228
Set type: cell line
Association: gene-cell line associations by sensitivity of cell line to gene knockdown
Measurement: relative cell proliferation

Genes (1499):
RALYL, ENO2, KLHL9, SATL1, DYNC1I1, CITED1, ARHGEF9, TRAT1, C11orf42, OSR1, FBXO24, RTP3, DDIT4L, BRWD3, SPATA17, CDH17, TAS2R50, OTUD6A, CCNY, SLC7A3, PCYOX1L, CLCN4, KCNH8, N4BP2, KL,
MYOCD, CLCN2, SCGB1D4, ART3, RASGEF1B, SP140, IVNS1ABP, CALHM2, UGT2B28, PAGE1, TMEM267, SH3BGRL2, ABAT, ITGAE, NRTN, LZIC, ADAM32, POGK, CHRM3, KCTD4, PABPC4, PTH, ADPRM, PLCZ1, CCR1,
PPM1A, KCNMB3, TMEM14A, TMEM95, PCDHGA5, MMP10, DNAH14, DNAJC5, F11, CTSB, PDLIM3, NT5E, RNF148, TTC23, PLXDC2, HS3ST6, LRRC70, CAPN10, R3HDM2, DTX3, BANK1, SDHAF4, MFN1, PNP, CCDC178,
ORM1, NXPH3, ARHGAP6, FAM111B, MAGEA8, B4GALNT1, ALDH16A1, RPGRIP1, FABP4, RIPPLY2, TTPA, DNMBP, SLITRK5, MAP4K1, RTL5, TTC39B, NMRK1, FCRLB, PPP2R5A, DGKH, NOVA1, PARP12, TDRD6, TC2N, PRSS16,
MXRA5, RHBDL2, IFI35, ACTL9, KIT, CYBB, BAG3, ANXA1, RIDA, DRAXIN, PRTFDC1, TAOK3, C3AR1, FCRL4, FBXO34, AMPD3, TAAR5, SLC25A36, LRRFIP2, ERG, TRMT2B, MORF4L2, ZBTB6, LSAMP, ZNF23,
EFHC1, ACOT4, CARMIL2, GPR75, TMEM17, PABPC5, AIDA, GOT1, OPRM1, KIF5A, SLC44A2, ACKR4, PIP4P2, BSPH1, FGGY, H3C12, LENG9, TGM1, MPP2, PROK1, DEDD, MGAT4C, MAN2C1, MKKS, DTWD1,
ELFN1, CAPS2, SLC35B4, TAF1L, LRRTM2, RBMXL2, UCHL1, PWWP2A, BCAT2, N4BP3, IBTK, CTDSP2, NYAP1, SLC11A1, CD248, TMEM273, UBL3, PIN1, NOL4, EPPIN, ANKRD23, RPS6KA2, DENND1B, PDCD4, SLC16A11,
SERPINB4, SLC25A2, TMIGD2, AKAP14, GPATCH3, NADK2, TCEAL2, MUC4, TCAIM, PYHIN1, POU5F1, PLPPR2, ISOC2, ERV3-1, ADGRB3, SLPI, SPIN4, KCTD20, KYAT3, HSD17B13, ATF7IP, ALKBH1, STXBP2, CNPY1, ATP2B3,
LNX2, MRRF, FOS, OPRD1, DCC, PTPRB, SAMHD1, ANKRD22, TMEM126B, PM20D2, VMAC, ZNF99, ANP32A, AIRE, PRR22, MS4A14, ADAMTS16, AHSA1, CDH12, SMCO1, DUS4L, GLYR1, PHKA1, INKA2, MAGEB6,
AIF1, KDM4E, PHYHIP, KIAA1958, ARHGAP22, G6PC3, SMOC2, ATP9A, POU4F3, DDR1, BTLA, RIMKLB, MLNR, SLC22A13, DNALI1, ESPN, AMH, LCN9, CATSPERB, KPTN, RP2, AK3, NRG3, ALOX5, CAMK2B,
PAG1, PCDHGA1, ZCCHC13, GAS2, ZNF773, CYP2A6, PTH2R, DENND5A, ISLR2, BMP4, CCNP, DOCK4, PRDM8, NT5M, ATF7IP2, RHOG, LAMTOR5, PIAS2, BACE2, XKR9, CEP85L, GALNT14, KRT84, MAP1LC3B2, MBNL3,
AKAP13, SLC3A1, DNASE1L2, COL9A1, CATSPER3, C4BPA, HGF, AVIL, STC2, TARS3, GON7, BMAL1, PPARGC1A, ENPP1, CFAP141, NANOS2, LHFPL4, AGBL1, GRN, FAM81A, MICB, S100A6, SLC25A35, METTL21A, ATG14,
ACBD4, PIGQ, GHRH, LRRC8B, RNF44, WWC1, ANKRD27, ZDHHC12, PRSS21, FASTKD1, H1-3, SLC39A12, PHF3, CDH20, HTR3B, NEURL1B, PRICKLE1, MAP2K6, SOSTDC1, ANKRD53, MAP2K7, GPR65, MSMB, LGI1, OS9,
BLOC1S4, LRRN1, ATG10, SLC41A1, BTN3A2, NCBP3, DEUP1, NXPE1, LHX3, EDIL3, CLEC4G, GDPD4, FNDC3B, GLUD1, CSF2, SLC18A2, DHX34, EIF4A2, WNT3, PXMP4, CD247, ESRRG, KRTAP13-3, MAT1A, HEATR9,
RAD23A, RASA1, MINAR2, ALKAL1, PPHLN1, SLC44A5, WNT6, TAGAP, TIPE1, RIMS4, TBC1D22A, ADPRS, PRR11, ZNF471, SLCO1C1, ZNF26, ZNF839, ZFR2, MYO18B, ADGRV1, APLF, ARID5A, GLCCI1, PFN3, KIR2DL1,
HPS4, LPAR5, SFXN2, KLF10, SEL1L, MLPH, ZNF20, ZC3H15, EBPL, ZNF556, THY1, HAL, SNX2, LEF1, HOXB7, CXCR2, PRMT6, GEN1, ZNF182, DMWD, PRDX4, IFT54, FCGR3A, DPP9, DRP2,
CASQ2, C1RL, CIROZ, HS3ST3A1, CIART, AP1S2, CGNL1, GAS6, SRPK3, FES, DRD2, THSD7A, PXYLP1, PHC3, SSR3, PPP1R37, ACTBL2, CXCL11, RFXANK, ANKRD24, AKAP4, FUT8, MFRP, PCDHB5, MTSS2,
DMAC2, CAPZA2, KRTAP19-7, CBLIF, PDXDC1, ZNF225, OCM2, PGR, BAIAP2, C11orf71, TMEM138, MRPL52, COQ3, COL24A1, SLC25A43, DPY19L1, CTIF, POLI, TRIP12, PSG9, SUN1, FRA10AC1, CALCRL, KLHL3, CLEC5A,
RFX2, DNAJC2, PPP1R14C, ZBTB38, SLF2, ACAP1, PCDHGA10, PHETA1, NID2, ZNF318, TM2D3, FGD6, NFKBIB, MAP3K1, SPNS3, GPBP1, ASPNAT, KLHL29, GJA10, HEPACAM, ZSWIM5, CSTF2, RPS6KA6, C12orf75, ADAM29,
KRT6B, GIMAP2, CPS1, ADH5, LAMP1, ATP5MK, ADPRHL1, GMFB, KIF19, ABCC8, NPDC1, FOXC2, SS18L1, SPTB, ZNF439, PPP1R13B, TSPAN31, ZNF280B, SLITRK6, ORC2, MRPL42, BGN, SGCZ, BEND6, TIMP3,
MAD1L1, ALDH8A1, HSPA12A, EGF, CHI3L2, CHIA, BICRAL, ATP6V1B1, AUP1, CXCR6, ZNF600, PIK3CD, PAPOLA, BSCL2, ANKRD34A, ZNF100, ACE, TEKT5, WRNIP1, GPAA1, JMJD4, C19orf67, PLA2G2E, IGSF23, AGTR2,
HLA-DQA1, BSPRY, ZBED6, SLC44A4, PDZD7, NPM3, DCAF12, CD14, MAP3K7, DBN1, TMEM167B, LMTK3, PRG2, GABRB2, PIGX, CEL, ATXN7L2, SLC22A4, SMCHD1, ACE2, PABPC1L, IL1RAP, RIC8B, MTERF4, SETD3,
APC2, IGSF9, CEP128, GABRQ, TRAF6, RAD18, SLC52A1, TGFBR3L, NCOA5, CABIN1, RAP1A, MICALL1, RABEPK, CFAP410, CRYGN, PLCXD2, H4C3, SHANK1, NUP210L, TMED8, ATPAF2, RPGRIP1L, TMUB1, PPP1R3C, DGKI,
ANKRD39, ETFDH, PLIN1, KLHDC8A, GUCA1C, DHTKD1, LIG3, BAZ2B, VNN2, FAM3C, DKK2, C2orf76, LAX1, SPINK1, CLEC10A, PMS2, MOS, EFNA2, UNC5C, ADSS1, NAP1L1, GCNT3, DCANP1, MYBPC1, KANK1,
AMPD2, GDAP1, SP110, FETUB, PTRH2, PLP2, THAP2, NME6, LGALS14, GALNT9, NGRN, MYO16, TAS1R1, KLK11, MESP1, ZNF638, TMEM184C, KDM1A, SET, TJAP1, HBP1, ESYT1, CCDC8, YOD1, PPIL3,
CR1L, UGT2B11, A4GNT, OXCT2, MICALL2, HNRNPUL1, PLEKHH2, DMAC1, RDH10, ZNF784, AKNA, KLHDC3, NKX3-1, EEF1AKMT3, NFIB, MOSPD3, STAT3, CPA4, RNASE1, CORIN, TMUB2, GJA9, SLITRK4, TBC1D26, CORO1A,
FBLN1, WDR59, FAM174A, PCED1B, CEP70, PDE9A, RUNX2, SGK3, ACER3, FOXL1, PRADC1, NDUFA3, RAB18, GJC1, CCL17, ACKR3, CCAR2, CELF6, PDE4D, BRINP3, SLC6A8, DENND6A, HELB, FREM2, FAM20A,
CENPO, ATP8A2, CCSER1, PIGV, RNF26, PPEF2, KLHDC7A, GRM7, CFAP95, ADAMTS8, DRD3, MORC2, PROC, COL23A1, ADAMTSL4, ASIC1, DACT1, HSPA13, FAM135A, CORO2A, GBP2, GPAT3, MED16, NDFIP2, ZNF648,
S100A8, GAA, PM20D1, PIGK, FOXRED1, TMEM178B, STX2, ECEL1, RGS17, GIPC3, PCDHGA6, FBXO42, DTHD1, ARSD, DHRS4, CLMN, ZNF223, EIF2AK4, ESYT2, ZBTB33, CHD1, DKK1, ADAMTS2, GTF2H5, FRY,
TOR3A, HAVCR1, GPR180, SCARB2, F5, AGAP2, CPEB4, TM4SF20, MAPT, ACAD9, ADAMTS17, GALR2, MSI1, WDR38, HPCAL4, TAP1, COQ5, SURF4, CCL13, NMI, AFAP1L2, EDN3, H4C9, FREM1, EMC2,
SLC44A1, BEGAIN, TBC1D5, ZAP70, SLC25A1, TSPEAR, MTMR8, CIMAP1C, ATP8B3, FSD1, C1orf50, NLGN3, RGSL1, SUMF1, FBXO30, ECSIT, GRIK2, KLK3, SBK2, ANO10, CIDEB, MMP11, IL36R, SLC31A1, FYN,
MRPL13, C12orf43, RTN4IP1, YLPM1, RB1CC1, FZR1, LRP5, MYG1, C16orf46, FATE1, UNG, ERCC6L, C6orf141, SSH1, DIRAS2, GRB14, EGLN3, PCDHGB2, MYO1E, SCIMP, PLXNC1, RASGRP4, GFRA1, FUBP1, ATP6V1G3,
APOB, RHBDD1, CYS1, RAB24, LBX2, NAV1, MRS2, KLLN, LRRC23, TNFRSF13C, EGLN2, STK11, ANKRD35, CDC42EP3, MMP23B, DYNC2LI1, SNCG, SOX14, PPIB, LACC1, HOXA7, SAMTOR, GLOD4, FH, CD99L2,
CTSO, MCTS1, SERPINA12, RHD, BFSP1, TRMT11, STH, SURF1, IFIT5, GTPBP8, DTX2, MFAP4, PCDHB13, CLCN5, OAS1, ITGB8, ZNF511, PACS1, PGGHG, C8orf34, PLBD2, SLC25A51, TFB1M, UNC13C, DUSP23,
KCND3, SLC35H1, CNGB3, SCN9A, HACD3, AWAT1, BRPF1, PRM2, TRERF1, MORC4, ARB2A, CD70, TPGS2, TAC4, CCL16, KIF27, LOC105375355, ARMCX1, SREK1IP1, BSDC1, EXOC2, TRAF5, PARVB, C10orf88, STEEP1,
IL24, PIGB, SLC9A3, GJD2, RGS7, MBD6, INSIG2, SLCO4A1, ATXN2, LRRC74A, TUB, CST9, TBC1D8B, ARNT2, PIP4P1, PRPF40B, MRPS18C, USP21, PSD, GANAB, FGF6, SLC25A15, FEZF2, PSPN, MID1IP1,
MTCH2, CHST13, TMEM107, GLIPR1L2, CACNA2D3, USP19, PKNOX1, FGFBP1, GMCL1, BLVRB, CFI, FMC1, DNAJB14, SEMA3D, RBFA, AOAH, ELOVL3, MARCKS, ZGPAT, PPIP5K1, CCDC6, AKR1C4, ZC3H10, HOXB8, SYNGAP1,
PGF, SMPD1, LARP1, CDR2, NDUFB5, NKD1, CCER1, CD74, CRMP1, DRC11, TMEM63B, ZP1, PCK1, TAS2R13, SELENOK, PPP4R1, CHST6, MID1, CCKBR, METTL23, ZNF624, ZNF512, PPFIA1, H3C7, TOMM70,
RGMB, FDX1, ZNF835, CNTNAP5, LMF2, IRF2BP2, CASR, PSG4, DCLK2, MED25, SOCS3, PHF2, PRKAB1, CPLANE2, MAPRE3, TPST2, EFEMP1, AARD, SLC35F1, TCEAL1, PRR19, IQCF1, VSTM2A, DRC8, RPUSD3,
ANG, DUSP19, MOB3C, CHCT1, RAB32, ACTR5, METRNL, STEAP1B, HBQ1, MTFMT, CNOT7, CDC42SE2, SMARCD1, SLC16A2, H3C10, MRPL22, ANGPTL6, NDUFB2, TBX3, SLC36A3, MAP1LC3C, HSD17B11, FBXL15, DPH2, PIKFYVE,
YIPF5, TRIM31, SYDE1, EGFL8, DSCAML1, RTL6, MIDN, PXDN, SCO2, FGF20, ARHGEF38, ADAD2, JARID2, KDSR, RELT, TIMMDC1, IL9, OAZ1, SLC41A3, KCNIP3, CIMIP1, ADGRD1, C11orf58, ADAT2, KIF2A,
ALDH1A1, CNNM2, TMPRSS15, ITPR2, ADA, NDUFA9, NAALADL1, KCNJ9, NARS2, MMP15, SCN4A, PPP1R3F, PDZD2, OXER1, CYP8B1, MGAT4B, CBX5, ENTPD3, MAJIN, ABCA3, ACVR1B, RNF31, APOA1, PTAR1, ANKRD33,
MAPK11, TRIP13, LYSMD3, IBA57, LRSAM1, HOXD3, TSPOAP1, ATG3, NMU, CBFB, NDUFA10, ZNF28, CABP4, QKI, USP20, CCND3, KIF22, COMMD7, TMEM242, NPNT, PDSS1, FFAR2, AKNAD1, GOLGA2, LGR5,
BIN2, DHX35, TM7SF3, NCCRP1, SLC25A19, VWA3A, TRMT1, MLX, RASGRF2, PKD2L1, GK2, RAB33B, NNMT, NOS1AP, BCL2L10, NDUFAF7, PPP2R2A, NHLH2, UBE3D, MRPL44, ANK2, PRIMA1, WDR11, KLK5, DDX28,
SRSF9, PAX1, NAT16, POLG2, DLX3, LIPG, SPSB4, SLC2A4, CLEC12A, CARS2, TRPT1, GABARAPL2, CELF5, IL11RA, RAB3IL1, ARRDC4, RBBP7, ZNF627, ZNF607, GABARAP, MPHOSPH6, LYSMD2, RMI2, FASTKD5, FBXO25,
LINGO2, PAQR7, INSR, CD36, GON4L, ATG2A, WNT7A, E2F4, ANKRD52, HLA-C, CHD8, ODR4, CDK13, ANKRD11, FHIP1A, FHIT, TUBB2B, FLCN, RABL2B, RFX1, BBLN, SORCS2, IKBKG, LRRC37B, OTUD5,
MRPL40, SPTBN2, COA3, ADAM19, WDFY3, CNN1, TM2D1, MAP3K11, NPAP1, DHX30, NBN, GALR3, TAF4, NRAP, GPR153, PNPLA4, TENT2, CYP27B1, ITGB1BP1, C1QTNF1, PABIR1, SLAIN2, FTCD, ASIC4, MRPL51,
HSPA4, FHOD3, SLC6A17, CHD3, LRRC8E, MMGT1, MC3R, CDK2AP1, PCDHB1, RAD50, THBS1, MYO15A, FAM241A, GCA, ACOT6, CACNA1A, NPHP3, MRPL1, RPS6KA3, TDRD12, CGRRF1, NDUFC1, SHISAL2A, DNAJC13, LINGO3,
BSN, TCF15, TMPO, CD48, ABHD4, ALDH2, ATOSA, ADAMTSL5, MMP2, PUM3, FASN, VPS53, TRUB2, CIMIP2C, PLEKHF2, DRGX, CLEC2A, YTHDF2, UBE2E3, COX16, DCAF17, GUCY2C, COA6, GPC4, FAM149A,
RSAD1, KCNC1, TECPR2, MCAM, HTRA3, ATP5MJ, ZC3H12A, EIF5B, C16orf90, TMPRSS2, DPH1, SCARB1, MCRIP2, VIPR1, TTC16, MAFG, SOST, RMND1, PHF11, MIP, ZRANB2, LRRN2, ZMYND8, UQCC2, NDFIP1,
TRDN, POGLUT2, HOXA10, CDX1, ZNF300, ABTB3, CEBPG, DOK7, FANCE, CCNT2, BPIFC, UNC5D, FCGRT, PDK2, SEMA4A, SLC43A3, PEBP1, CENPP, EBF1, TBX4, PCNX2, SGSH, CRYZ, PFKFB4, SNAP29,
ABHD11, VRK3, HNRNPDL, CYTH3, MIEN1, FAM162A, NPW, CSK, GAL3ST3, LUC7L2, MRPS30, CCL2, CXXC1, MRPL11, SMIM24, ADGRL4, IQCB1, BBS10, GARIN1A, PRAP1, TAF3, MRPL54, CENPQ, TEX101, BRCA1,
BLM, MRM2, KIR2DL3, CLOCK, SLC44A3, FBXO2, ATG4D, ABCF3, MTMR3, IL17A, GCM1, MAST2, TDRD1, SELENOV, ABCC3, NAXE, LCMT1, LBR, PACSIN3, KIF25, HSD17B8, BCAR1, TDRD10, ATP5PO, AP1S3,
LCLAT1, NDUFV1, PIK3R4, SCO1, DARS2, CNGA3, RHOF, EIF4EBP2, EDN2, CERS6, DMRTA2, NDUFAF4, TNFRSF25, PSMF1, DNAJC18, BAIAP2L2, PPEF1, C19orf47, MIB1, OTOG, ABHD16B, DPH7, TLR8, DRC5, NRROS,
UBR2, MECR, MOGAT1, COX10, CCDC27, ADAMTSL1, USH1C, RASAL1, SETD5, IL22, C3orf18, NRXN3, ASZ1, TEFM, MMD, HBE1, B4GALT7, IGFBP3, MST1R, B3GNT5, SLIRP, LMX1B, RINL, C5orf46, PPP1R35,
UBE2QL1, DGKD, SLC10A2, NUP188, C2orf68, RIPPLY3, STXBP5L, TMPRSS11D, VNN1, CPN2, ARMC5, NDUFB11, CHAD, PPIH, FNDC5, IL6ST, WNT8B, PYURF, TRIM35, UBA6, BOC, CNN3, NSMCE4A, NOTUM, BRWD1,
TBX18, ANKS6, HCCS, FLYWCH2, AURKAIP1, POLM, MOV10L1, CCDC42, ZNF396, NAA35, MRPL46, MRPL19, L3MBTL4, MTG1, NFRKB, CNST, BHLHE40, JSRP1, UBTD1, ISCA1, TTLL9, PIANP, RTP1, EXOC3L4, PASD1,
TNNI3K, ZFP62, DOCK9, DAPL1, NUDT1, JAZF1, AGPAT1, LAMTOR1, ATG9A, DDX39A, PCDHB6, ITGA9, CD164, IL40, NEUROD2, PPBP, SLC34A1, TUFM, RAB11FIP3, WDR45B, OSGIN1, GJB3, KLHL2, POLK, PLP1,
FOSL2, MIF, VAX1, FRMPD4, HRCT1, DCAF16, GMNC, GUCD1, TMEM132A, SLC9C1, PCTP, HOXD10, TAS2R10, DNAAF11, SECTM1, PAH, PHOSPHO1, ATL3, APOO, LYPD5, LEFTY2, CCDC124, STXBP3, BCL2A1, SPATA33,
PLPP2, DEFA6, CDV3, ADAM11, RNF214, SELE, LRRC49, NUBPL, HEG1, NT5C3A, PRRC2A, ZNF665, ANKRD7, VPS36, CCL27, HSPB7, DLGAP4, AMDHD2, DISC1, ZNF235, RAP1GDS1, CHST8, PLIN2, TMIGD3
